# negative regulation of cartilage condensation

Organism: Gallus gallus
Source: Gene Ontology annotations
Aspect: biological process
Evidence codes: IMP mutant phenotype

Any process that stops, prevents or reduces the frequency, rate or extent of cartilage condensation.

Genes annotated directly (1):
- MMP2 (matrix metallopeptidase 2): involved in, IMP (occurs in mesenchymal stem cell) PMID:17604018

Identifier: GO:1904932
Synonyms: down regulation of cartilage condensation; down-regulation of cartilage condensation; downregulation of cartilage condensation
Parent terms: is a negative regulation of cellular process; is a regulation of cartilage condensation
Regulates: negatively regulates cartilage condensation
